Therapeutic Target Database, clinical trial target

Drugs by highest clinical status
Phase 2: Rimacalib (modulator)
Investigative: ABIO 09-01 (inhibitor); PMID18337095C27 (inhibitor); PMID18334293C15b (inhibitor); KN-93 (inhibitor)

Function: CaM-kinase II (CAMK2) is a prominent kinase in the central nervous system that may function in long-term potentiation and neurotransmitter release. Member of the NMDAR signaling complex in excitatory synapses it may regulate NMDAR-dependent potentiation of the AMPAR and synaptic plasticity.
Class: Kinase
Synonyms: Calcium/calmodulin-dependent protein kinase type II; CaMK-II; CaM kinase II; CAMK
Gene: CAMK2A; CAMK2B; CAMK2D; CAMK2G
Target: CaM-kinase II (CAMK2)
